positive regulation of protein import into nucleus
Mus musculus, Gene Ontology annotations

Any process that activates or increases the frequency, rate or extent of movement of proteins from the cytoplasm into the nucleus.

Identifier: GO:0042307
Synonyms: positive regulation of protein import into cell nucleus; positive regulation of protein transport from cytoplasm to nucleus; positive regulation of protein-nucleus import; up regulation of protein import into nucleus; up-regulation of protein import into nucleus; upregulation of protein import into nucleus
Parent terms: is a regulation of protein import into nucleus; is a positive regulation of nucleocytoplasmic transport; is a positive regulation of intracellular protein transport; is a positive regulation of protein localization to nucleus
Regulates: positively regulates protein import into nucleus
Aspect: biological process
Evidence codes: IDA direct assay; IEA electronic annotation; IGI genetic interaction; IMP mutant phenotype; ISO sequence orthology; ISS sequence or structural similarity

Genes annotated directly (22):
- Flna (filamin, alpha): involved in, ISS (has input UniProtKB:P40424-1); ISO
- Pik3r2 (phosphoinositide-3-kinase regulatory subunit 2): involved in, IMP (has input Xbp1; part of insulin receptor signaling pathway) PMID:20348926; IMP PMID:20348926; IEA
- Uaca (uveal autoantigen with coiled-coil domains and ankyrin repeats): acts upstream of or within, IMP (positively regulates protein import into nucleus) PMID:15271982
- Gli3 (GLI-Kruppel family member GLI3): acts upstream of or within, IGI with Smo (positively regulates protein import into nucleus) PMID:17043310
- Zpr1 (ZPR1 zinc finger): involved in, IMP PMID:15767679; IMP PMID:22422766; ISS; IEA; 1 more
- Lep (leptin): involved in, IDA PMID:21234744
- Xbp1 (X-box binding protein 1): involved in, ISS; ISO
- Ptpn22 (protein tyrosine phosphatase, non-receptor type 22 (lymphoid)): involved in, IMP (causally upstream of response to lipopolysaccharide; has input poly(I:C); has input UniProtKB:P42225; has input Irf3; has input Irf7) PMID:23871208
- Hyal2 (hyaluronoglucosaminidase 2): involved in, IDA (has input Wwox) PMID:19366691
- Shh (sonic hedgehog signaling molecule): acts upstream of or within, IGI with Smo (positively regulates protein import into nucleus) PMID:17043310
- Tpr (translocated promoter region, nuclear basket protein): involved in, ISS; ISO
- Smo (smoothened, frizzled class receptor): acts upstream of or within, IGI with Gli3 (positively regulates protein import into nucleus) PMID:17043310; IGI with Shh (positively regulates protein import into nucleus) PMID:17043310
- Ipo5 (importin 5): involved in, IMP PMID:22730302
- Tardbp (TAR DNA binding protein): involved in, IDA (has input Chchd10) PMID:28585542
- Prkd1 (protein kinase D1): involved in, IMP (has input Tfeb; happens during defense response to Gram-negative bacterium) PMID:27184844
- Tek (TEK receptor tyrosine kinase): acts upstream of or within, IDA PMID:20060382
- Pik3r1 (phosphoinositide-3-kinase regulatory subunit 1): involved in, IMP (has input Xbp1; part of insulin receptor signaling pathway) PMID:20348926; IMP PMID:20348926; ISS; IEA; 1 more
- Ect2 (epithelial cell transforming 2): involved in, IDA PMID:17904126
- Efcab7 (EF-hand calcium binding domain 7): involved in, IMP PMID:24582806
- Fam170a (family with sequence similarity 170, member A): involved in, IMP PMID:39868537
- Mapk14 (mitogen-activated protein kinase 14): acts upstream of or within, IMP PMID:16954198
- Zic1 (zinc finger protein of the cerebellum 1): involved in, IDA PMID:11238441

Genes annotated directly: involved in, ISO (18):
1700009N14Rik, Akap5, Brca1, Cdh1, Gper1, Hsp90ab1, Ifng, Il6, Mapk1, Mavs, Nutf2, Prkcq, Psen1, Ptgs2, Ptpn5, Rasl2-9, Tnfrsf1a, Ubr5

Genes annotated directly: involved in, IEA; ISO (5):
Akt1, Hcls1, Jup, Prkcd, Ran

Genes annotated directly: involved in, ISS; IEA; ISO (8):
Rbm22, Chp2, Hdac3, Bag3, Dmap1, Trim28, Zc3h12a, Tgfb1

Genes annotated directly: involved in, ISO; IEA (4):
- Cdk1 (cyclin dependent kinase 1)
- Ep300 (E1A binding protein p300)
- Hsp90aa1 (heat shock protein 90, alpha (cytosolic), class A member 1)
- Jak2 (Janus kinase 2)
